gonadal disease
Homo sapiens, Rat Genome Database disease ontology annotations

An endocrine system disease that is located in the gonads.

Identifier: DOID:2277
Synonyms: gonadal disorder; gonadal disorders
Parent terms: is a endocrine system disease
Child terms with annotated genes: ovarian disease (12155); disorder of sexual development (342); hypogonadism (204); testicular disease (471); Delayed Puberty (58); Precocious Puberty (71)
Further genes annotated only to more specific terms: 12301
Evidence codes: IAGP association of genotype and phenotype; ISO sequence orthology

Genes annotated directly (2):
- LHCGR (luteinizing hormone/choriogonadotropin receptor): susceptibility, IAGP PMID:8929952
- KL (klotho): ISO PMID:9363890
